Organism: Mus musculus
Source: Gene Ontology annotations
Aspect: biological process
Evidence codes: IDA direct assay

Genes annotated directly (1):
- Piezo2 (piezo-type mechanosensitive ion channel component 2): involved in, IDA PMID:41349545

GO term: detection of renal blood flow
The process in which the juxtaglomerular cells of the kidneys receive information about the amount of blood flowing through the arterioles and converts the information to a molecular signal.
Identifier: GO:0002000
Parent terms: is a detection of mechanical stimulus; part of renal response to blood flow involved in circulatory renin-angiotensin regulation of systemic arterial blood pressure
